# SCF-dependent proteasomal ubiquitin-dependent protein catabolic process (GO:0031146)

Organism: Homo sapiens
Source: miEAA, GO Annotations indirect mature

microRNAs (709):
hsa-miR-4756-3p, hsa-miR-1233-5p, hsa-miR-582-5p, hsa-miR-6892-5p, hsa-miR-4495, hsa-miR-221-5p, hsa-miR-511-3p, hsa-miR-6798-5p, hsa-miR-4667-5p, hsa-miR-7106-5p, hsa-miR-122-5p, hsa-miR-7977, hsa-miR-4801, hsa-miR-4762-3p, hsa-miR-548as-3p, hsa-miR-3681-5p, hsa-miR-504-3p, hsa-miR-548ap-3p, hsa-miR-6864-3p, hsa-miR-8085, hsa-miR-2116-5p, hsa-miR-6800-3p, hsa-miR-4528, hsa-miR-339-5p, hsa-miR-6804-5p,
hsa-miR-6851-5p, hsa-miR-5579-5p, hsa-miR-1470, hsa-miR-3689d, hsa-let-7f-5p, hsa-miR-5690, hsa-miR-3115, hsa-miR-4775, hsa-miR-513b-3p, hsa-miR-211-5p, hsa-miR-760, hsa-miR-6884-5p, hsa-miR-5010-5p, hsa-miR-183-5p, hsa-miR-4255, hsa-miR-4742-5p, hsa-miR-6783-3p, hsa-miR-6797-3p, hsa-miR-493-5p, hsa-miR-505-3p, hsa-miR-5008-5p, hsa-miR-372-5p, hsa-miR-4789-5p, hsa-miR-16-5p, hsa-miR-4524a-5p,
hsa-miR-203a-3p, hsa-miR-6826-3p, hsa-miR-2052, hsa-miR-590-5p, hsa-miR-182-5p, hsa-miR-6832-5p, hsa-miR-302d-3p, hsa-miR-4526, hsa-miR-6778-3p, hsa-miR-3191-5p, hsa-miR-187-5p, hsa-miR-6764-3p, hsa-miR-3130-3p, hsa-miR-4685-3p, hsa-miR-451b, hsa-miR-193b-3p, hsa-miR-503-5p, hsa-miR-3922-3p, hsa-miR-182-3p, hsa-miR-510-3p, hsa-miR-4540, hsa-miR-4723-3p, hsa-miR-212-5p, hsa-miR-143-5p, hsa-miR-26b-3p,
hsa-miR-627-3p, hsa-miR-4725-5p, hsa-miR-6715b-5p, hsa-miR-4524b-5p, hsa-miR-6833-3p, hsa-miR-526b-3p, hsa-miR-329-3p, hsa-miR-148b-3p, hsa-miR-181b-5p, hsa-miR-640, hsa-miR-6855-5p, hsa-miR-3908, hsa-miR-3934-3p, hsa-miR-216b-5p, hsa-miR-4647, hsa-miR-588, hsa-miR-24-3p, hsa-miR-3064-3p, hsa-miR-302e, hsa-miR-520d-3p, hsa-miR-603, hsa-miR-7852-3p, hsa-miR-6129, hsa-miR-4722-5p, hsa-miR-548h-3p,
hsa-miR-4287, hsa-miR-4670-3p, hsa-miR-302c-3p, hsa-miR-3170, hsa-miR-4256, hsa-miR-195-5p, hsa-miR-3151-5p, hsa-miR-637, hsa-miR-4793-3p, hsa-miR-655-5p, hsa-miR-1587, hsa-miR-3663-5p, hsa-miR-380-3p, hsa-miR-3926, hsa-miR-125a-5p, hsa-miR-6804-3p, hsa-miR-3136-3p, hsa-miR-6749-3p, hsa-miR-27a-3p, hsa-miR-223-5p, hsa-miR-4698, hsa-miR-30c-2-3p, hsa-miR-3672, hsa-miR-6732-5p, hsa-miR-554,
hsa-miR-6808-5p, hsa-miR-6820-5p, hsa-miR-3190-5p, hsa-miR-4667-3p, hsa-miR-4468, hsa-miR-3135b, hsa-miR-6778-5p, hsa-miR-596, hsa-miR-1285-3p, hsa-miR-6867-3p, hsa-miR-194-5p, hsa-miR-6892-3p, hsa-miR-548o-3p, hsa-miR-4768-5p, hsa-miR-4421, hsa-miR-3191-3p, hsa-miR-5189-5p, hsa-miR-520a-3p, hsa-miR-548d-3p, hsa-miR-4709-5p, hsa-miR-424-5p, hsa-miR-155-5p, hsa-miR-765, hsa-miR-222-3p, hsa-miR-6845-3p,
hsa-miR-4656, hsa-miR-129-1-3p, hsa-miR-3197, hsa-miR-4665-5p, hsa-miR-6879-3p, hsa-miR-606, hsa-miR-548aq-3p, hsa-miR-25-5p, hsa-miR-8064, hsa-miR-6790-3p, hsa-miR-6077, hsa-miR-4423-5p, hsa-miR-149-3p, hsa-miR-548au-3p, hsa-miR-544b, hsa-miR-192-5p, hsa-miR-15a-5p, hsa-miR-491-5p, hsa-miR-181b-2-3p, hsa-miR-181b-3p, hsa-miR-548aa, hsa-miR-5196-5p, hsa-miR-30a-5p, hsa-miR-6797-5p, hsa-miR-548s,
hsa-miR-188-3p, hsa-miR-6744-3p, hsa-miR-518a-5p, hsa-miR-371a-5p, hsa-miR-3678-3p, hsa-miR-155-3p, hsa-miR-6795-3p, hsa-miR-4664-5p, hsa-miR-519d-3p, hsa-miR-6875-3p, hsa-miR-519a-3p, hsa-miR-5681b, hsa-miR-4472, hsa-miR-107, hsa-miR-6827-3p, hsa-miR-6513-5p, hsa-miR-887-5p, hsa-miR-3176, hsa-miR-2467-3p, hsa-miR-335-5p, hsa-let-7i-5p, hsa-miR-4692, hsa-miR-1304-3p, hsa-miR-4755-3p, hsa-miR-190a-3p,
hsa-miR-93-5p, hsa-miR-612, hsa-miR-20b-5p, hsa-miR-3158-5p, hsa-miR-570-5p, hsa-miR-4714-3p, hsa-miR-3934-5p, hsa-miR-27b-3p, hsa-miR-4730, hsa-miR-7155-5p, hsa-miR-520b-3p, hsa-miR-5585-3p, hsa-miR-342-5p, hsa-miR-4500, hsa-miR-4523, hsa-miR-4724-5p, hsa-miR-6086, hsa-miR-940, hsa-miR-548p, hsa-miR-92b-5p, hsa-miR-181c-5p, hsa-miR-7975, hsa-miR-5691, hsa-miR-4313, hsa-miR-4513,
hsa-miR-548ae-3p, hsa-miR-4525, hsa-miR-587, hsa-miR-4433a-3p, hsa-miR-6501-5p, hsa-miR-106b-5p, hsa-miR-324-3p, hsa-miR-330-5p, hsa-miR-2355-5p, hsa-miR-196a-3p, hsa-miR-186-3p, hsa-miR-6516-5p, hsa-miR-5699-3p, hsa-miR-4639-3p, hsa-miR-1184, hsa-miR-410-3p, hsa-miR-320e, hsa-miR-653-5p, hsa-miR-1249-5p, hsa-miR-573, hsa-miR-371b-3p, hsa-miR-4753-3p, hsa-miR-579-3p, hsa-miR-664a-5p, hsa-miR-6756-3p,
hsa-miR-7155-3p, hsa-miR-432-3p, hsa-miR-548am-3p, hsa-miR-3202, hsa-miR-4319, hsa-miR-3660, hsa-miR-4474-5p, hsa-miR-10a-3p, hsa-miR-485-5p, hsa-miR-6734-3p, hsa-miR-5587-3p, hsa-miR-6731-5p, hsa-miR-449b-3p, hsa-miR-4781-3p, hsa-miR-5693, hsa-miR-646, hsa-miR-6730-3p, hsa-miR-6853-5p, hsa-miR-5193, hsa-miR-520e-3p, hsa-miR-195-3p, hsa-miR-4747-5p, hsa-miR-6765-3p, hsa-miR-6829-5p, hsa-miR-660-3p,
hsa-miR-4731-3p, hsa-miR-4646-5p, hsa-miR-151a-5p, hsa-miR-4786-5p, hsa-miR-25-3p, hsa-miR-484, hsa-miR-3941, hsa-let-7g-5p, hsa-miR-335-3p, hsa-miR-2276-5p, hsa-miR-5582-3p, hsa-miR-130b-3p, hsa-miR-3155b, hsa-miR-767-3p, hsa-miR-4298, hsa-miR-7107-5p, hsa-miR-3141, hsa-miR-4795-5p, hsa-miR-411-3p, hsa-miR-92b-3p, hsa-miR-3529-3p, hsa-miR-4430, hsa-miR-6838-5p, hsa-miR-6893-5p, hsa-miR-6883-5p,
hsa-miR-4439, hsa-miR-6849-3p, hsa-miR-1909-5p, hsa-miR-6860, hsa-miR-221-3p, hsa-miR-378g, hsa-miR-4467, hsa-miR-4709-3p, hsa-miR-3691-5p, hsa-miR-8073, hsa-miR-4326, hsa-miR-6822-3p, hsa-miR-5692a, hsa-miR-497-5p, hsa-miR-548aj-3p, hsa-miR-4435, hsa-miR-6762-3p, hsa-miR-3122, hsa-miR-129-2-3p, hsa-miR-6878-5p, hsa-miR-1273h-3p, hsa-miR-101-3p, hsa-miR-4762-5p, hsa-miR-519c-3p, hsa-miR-6805-3p,
hsa-miR-181a-5p, hsa-miR-6794-3p, hsa-miR-215-5p, hsa-miR-532-3p, hsa-miR-128-3p, hsa-let-7c-5p, hsa-miR-548ay-3p, hsa-miR-6768-3p, hsa-miR-744-3p, hsa-miR-7151-3p, hsa-miR-658, hsa-miR-181d-5p, hsa-miR-6513-3p, hsa-miR-4695-5p, hsa-miR-3123, hsa-miR-340-3p, hsa-miR-4725-3p, hsa-miR-125b-5p, hsa-miR-296-3p, hsa-miR-4510, hsa-miR-595, hsa-miR-1275, hsa-miR-3664-3p, hsa-miR-5694, hsa-miR-6771-3p,
hsa-miR-340-5p, hsa-miR-6770-3p, hsa-miR-6887-3p, hsa-miR-558, hsa-miR-18b-5p, hsa-miR-3174, hsa-miR-219a-1-3p, hsa-miR-586, hsa-miR-4282, hsa-miR-6764-5p, hsa-miR-383-3p, hsa-miR-8055, hsa-miR-6819-5p, hsa-let-7e-5p, hsa-miR-6134, hsa-miR-30b-5p, hsa-miR-3609, hsa-miR-186-5p, hsa-miR-320c, hsa-miR-520h, hsa-miR-3064-5p, hsa-miR-122b-3p, hsa-miR-6856-5p, hsa-miR-1915-3p, hsa-miR-125a-3p,
hsa-miR-3679-3p, hsa-miR-4420, hsa-miR-605-3p, hsa-miR-4497, hsa-miR-3183, hsa-miR-873-3p, hsa-let-7g-3p, hsa-miR-548z, hsa-miR-5586-3p, hsa-miR-3128, hsa-miR-4475, hsa-miR-92a-1-5p, hsa-miR-21-3p, hsa-miR-7152-5p, hsa-miR-6814-5p, hsa-miR-548ba, hsa-miR-6499-3p, hsa-miR-144-3p, hsa-miR-877-5p, hsa-miR-6809-3p, hsa-miR-3616-5p, hsa-miR-6780b-5p, hsa-miR-520c-3p, hsa-miR-6752-3p, hsa-miR-6827-5p,
hsa-miR-6742-5p, hsa-miR-6765-5p, hsa-miR-384, hsa-miR-4518, hsa-miR-6885-3p, hsa-miR-6821-3p, hsa-miR-7113-3p, hsa-miR-5680, hsa-miR-4469, hsa-miR-6787-3p, hsa-miR-5011-5p, hsa-miR-4681, hsa-miR-6812-5p, hsa-miR-6855-3p, hsa-miR-1266-5p, hsa-miR-98-5p, hsa-miR-3136-5p, hsa-miR-885-3p, hsa-miR-30c-5p, hsa-miR-3620-5p, hsa-miR-3622b-5p, hsa-miR-4458, hsa-miR-4741, hsa-miR-320b, hsa-miR-7703,
hsa-miR-1298-3p, hsa-miR-2682-5p, hsa-miR-3160-3p, hsa-miR-19b-3p, hsa-miR-548ai, hsa-miR-4703-3p, hsa-miR-4272, hsa-miR-223-3p, hsa-miR-4675, hsa-miR-4422, hsa-miR-367-3p, hsa-miR-762, hsa-miR-330-3p, hsa-miR-4434, hsa-miR-218-5p, hsa-miR-6076, hsa-miR-6823-5p, hsa-miR-1193, hsa-miR-363-3p, hsa-miR-3689c, hsa-miR-4426, hsa-miR-4294, hsa-miR-20a-5p, hsa-miR-1302, hsa-miR-4796-3p,
hsa-miR-517-5p, hsa-miR-5698, hsa-miR-34b-5p, hsa-miR-4516, hsa-miR-19a-3p, hsa-miR-6131, hsa-miR-31-3p, hsa-miR-544a, hsa-miR-548ah-3p, hsa-miR-1306-5p, hsa-miR-608, hsa-miR-6843-3p, hsa-miR-192-3p, hsa-miR-302b-3p, hsa-miR-590-3p, hsa-miR-197-3p, hsa-miR-3689b-3p, hsa-miR-624-5p, hsa-miR-4668-5p, hsa-miR-371b-5p, hsa-miR-378a-5p, hsa-miR-548at-3p, hsa-miR-4492, hsa-miR-4514, hsa-miR-22-5p,
hsa-miR-5701, hsa-miR-9-3p, hsa-miR-6846-3p, hsa-miR-4794, hsa-miR-4498, hsa-miR-375-3p, hsa-miR-4486, hsa-miR-3124-3p, hsa-miR-6504-5p, hsa-miR-3194-3p, hsa-miR-100-5p, hsa-miR-1976, hsa-miR-3652, hsa-miR-6788-5p, hsa-miR-6779-5p, hsa-miR-4757-5p, hsa-miR-379-3p, hsa-miR-574-3p, hsa-miR-548ah-5p, hsa-miR-2681-5p, hsa-miR-6848-3p, hsa-miR-4429, hsa-miR-527, hsa-miR-1267, hsa-miR-5089-3p,
hsa-miR-4271, hsa-miR-18a-3p, hsa-miR-3065-5p, hsa-miR-3187-3p, hsa-miR-6799-5p, hsa-miR-1205, hsa-miR-4729, hsa-miR-6882-5p, hsa-miR-6793-3p, hsa-miR-3613-3p, hsa-miR-3163, hsa-miR-5703, hsa-miR-326, hsa-miR-1301-3p, hsa-miR-7-5p, hsa-miR-5189-3p, hsa-miR-4433b-3p, hsa-miR-302a-3p, hsa-miR-4328, hsa-miR-6873-3p, hsa-miR-8089, hsa-miR-548j-3p, hsa-miR-3133, hsa-miR-548an, hsa-miR-571,
hsa-miR-204-5p, hsa-miR-6817-3p, hsa-miR-764, hsa-miR-6818-5p, hsa-miR-4701-5p, hsa-miR-4477a, hsa-miR-6719-3p, hsa-miR-6717-5p, hsa-miR-6849-5p, hsa-miR-4696, hsa-miR-4684-5p, hsa-miR-30c-1-3p, hsa-miR-642a-5p, hsa-miR-8057, hsa-miR-30b-3p, hsa-miR-6133, hsa-miR-519b-3p, hsa-miR-3912-5p, hsa-miR-3918, hsa-miR-373-5p, hsa-miR-3121-3p, hsa-miR-548t-3p, hsa-miR-10b-5p, hsa-miR-6840-5p, hsa-miR-362-3p,
hsa-miR-1178-3p, hsa-miR-193b-5p, hsa-miR-6130, hsa-miR-3149, hsa-miR-1343-3p, hsa-miR-4324, hsa-miR-1251-5p, hsa-miR-93-3p, hsa-miR-3925-3p, hsa-miR-6761-5p, hsa-miR-6871-5p, hsa-miR-21-5p, hsa-miR-215-3p, hsa-miR-6760-5p, hsa-miR-421, hsa-miR-1283, hsa-miR-372-3p, hsa-miR-1208, hsa-miR-615-3p, hsa-miR-99a-5p, hsa-miR-548c-3p, hsa-miR-4677-5p, hsa-miR-4797-5p, hsa-miR-3187-5p, hsa-miR-3074-5p,
hsa-miR-766-5p, hsa-miR-7159-5p, hsa-miR-4735-3p, hsa-miR-4269, hsa-miR-3155a, hsa-miR-770-5p, hsa-miR-1277-5p, hsa-miR-149-5p, hsa-miR-130b-5p, hsa-miR-3667-5p, hsa-miR-3714, hsa-miR-548v, hsa-miR-373-3p, hsa-miR-15b-5p, hsa-miR-4487, hsa-miR-500a-3p, hsa-miR-4753-5p, hsa-miR-205-5p, hsa-miR-6773-3p, hsa-miR-1200, hsa-miR-6796-5p, hsa-miR-622, hsa-miR-548bb-3p, hsa-miR-519d-5p, hsa-miR-4662b,
hsa-miR-10a-5p, hsa-miR-6780a-5p, hsa-miR-6758-5p, hsa-let-7b-5p, hsa-miR-3689a-3p, hsa-miR-4700-5p, hsa-miR-4447, hsa-miR-4716-5p, hsa-miR-4252, hsa-miR-512-3p, hsa-miR-377-5p, hsa-miR-4779, hsa-miR-548x-3p, hsa-miR-548ac, hsa-miR-518c-5p, hsa-miR-1304-5p, hsa-miR-450a-5p, hsa-miR-3974, hsa-miR-548b-3p, hsa-miR-4651, hsa-miR-216a-3p, hsa-miR-1303, hsa-miR-18a-5p, hsa-miR-1234-3p, hsa-miR-3127-3p,
hsa-miR-5187-3p, hsa-miR-1273h-5p, hsa-miR-548ag, hsa-miR-32-5p, hsa-miR-6747-5p, hsa-miR-7110-3p, hsa-miR-3919, hsa-let-7c-3p, hsa-miR-500b-3p, hsa-let-7d-5p, hsa-miR-411-5p, hsa-miR-3681-3p, hsa-miR-616-5p, hsa-miR-6890-5p, hsa-miR-664b-3p, hsa-miR-17-5p, hsa-miR-4639-5p, hsa-miR-6807-5p, hsa-miR-508-5p, hsa-miR-5092, hsa-miR-625-5p, hsa-miR-6878-3p, hsa-miR-26b-5p, hsa-miR-6870-5p, hsa-miR-6722-3p,
hsa-miR-4723-5p, hsa-miR-103a-3p, hsa-miR-4438, hsa-miR-6127, hsa-miR-8485, hsa-miR-3192-5p, hsa-miR-493-3p, hsa-miR-6737-5p, hsa-miR-942-5p, hsa-let-7a-5p, hsa-miR-135a-3p, hsa-miR-6857-3p, hsa-miR-941, hsa-miR-656-3p, hsa-miR-1909-3p, hsa-miR-450a-1-3p, hsa-miR-6832-3p, hsa-miR-106a-5p, hsa-miR-6770-5p, hsa-miR-6783-5p, hsa-miR-449c-5p, hsa-miR-759, hsa-miR-6785-5p, hsa-miR-139-5p, hsa-miR-320d,
hsa-miR-4760-3p, hsa-miR-3179, hsa-miR-5001-5p, hsa-miR-4693-3p, hsa-miR-320a-3p, hsa-miR-4735-5p, hsa-miR-1185-2-3p, hsa-miR-6841-3p, hsa-miR-4728-5p, hsa-miR-6838-3p, hsa-miR-30e-5p, hsa-miR-423-5p, hsa-miR-129-5p, hsa-miR-6760-3p, hsa-miR-1185-1-3p, hsa-miR-548e-5p, hsa-miR-1323, hsa-miR-331-3p, hsa-miR-3713, hsa-miR-6781-5p, hsa-miR-3913-5p, hsa-miR-92a-3p, hsa-miR-17-3p, hsa-miR-202-3p, hsa-miR-6824-3p,
hsa-miR-4425, hsa-miR-4768-3p, hsa-miR-520g-3p, hsa-miR-6769b-3p, hsa-let-7a-2-3p, hsa-miR-7111-5p, hsa-miR-124-3p, hsa-miR-142-3p, hsa-miR-30d-5p
